Set: DCTN6
Species: Homo sapiens
Database: Enrichr library BioPlex 2017
Set type: proteins that physically interact with the named protein or belong to its complex
Resource: http://bioplex.hms.harvard.edu/

Genes (29):
- DEFB127 (defensin beta 127)
- CSPP1 (centrosome and spindle pole associated protein 1)
- ACTR1B (actin related protein 1B)
- AVIL (advillin)
- ZBTB43 (zinc finger and BTB domain containing 43)
- UQCRH (ubiquinol-cytochrome c reductase hinge protein)
- GPS2 (G protein pathway suppressor 2)
- ACTR1A (actin related protein 1A)
- MAPK8IP3 (mitogen-activated protein kinase 8 interacting protein 3)
- CAPZA2 (capping actin protein of muscle Z-line subunit alpha 2)
- DCTN2 (dynactin subunit 2)
- RIC8A (RIC8 guanine nucleotide exchange factor A)
- MIS18A (MIS18 kinetochore protein A)
- BMERB1 (bMERB domain containing 1)
- C4BPB (complement component 4 binding protein beta)
- LOC554223
- SPMIP6 (sperm microtubule inner protein 6)
- CCDC120 (coiled-coil domain containing 120)
- ACTR10 (actin related protein 10)
- PDGFD (platelet derived growth factor D)
- CCDC102B (coiled-coil domain containing 102B)
- RPS19BP1 (ribosomal protein S19 binding protein 1)
- DCTN5 (dynactin subunit 5)
- DCTN4 (dynactin subunit 4)
- ORC6 (origin recognition complex subunit 6)
- DCTN3 (dynactin subunit 3)
- KLHL2 (kelch like family member 2)
- INAVA (innate immunity activator)
- DCTN1 (dynactin subunit 1)
